# ZSCAN10 (zinc finger and SCAN domain containing 10)

Organism: Homo sapiens
Source: ChEA3 tissue library, endocrine glands
Content: genes co-expressed with the factor in samples of this tissue

Co-expressed genes (300):
AL356289.1 TMEM185A ZDHHC8BP RPL23AP43 NELL1 HNRNPA1P17 CFL1P2 FGF22 EEF1GP8 SERPINI2 PIWIL3 GRK7 HIGD1AP1 FBXW4P1 RP11-23J18.1 SYN3 CLXN AC073464.4 CNOT7P1 GXYLT1P2 XTBD1P1 RP11-815J4.5 RP11-232D9.2 ENTR1P2 RPL8P2
HOXB8 AC005019.2 UGT3A1 ORM2 CSNK1A1L ENKUR CCL23 LAX1 TLCD4-RWDD3 ZNF257 BRD7P2 CCT6P2 CLEC18A STX18 RBP5 RP4-635E18.9 ZIK1P1 RASSF1 ACTG1P11 ACTG1P2 CCS CTD-2086L14.1 ANPEP CYP2B7P AP002381.2
PDRG1 TMEM88 ZNF710 AC004980.9 ZCCHC17 EXOC3L2 NOSIP TDRD1 CAPN13 PRMT2IP SERTAD3 RP11-313J2.1 METTL26 ARRDC1 RP11-705C15.2 KRABD4 MRPL49 AL353662.1 RP5-859M6.1 PCCB CDK2AP2 RWDD3 SLC25A5P1 NPHP1 TOX3
RP11-96L14.7 RP11-314N13.10 TUBG2 MCUB DCAF4L1 TSEN54 MTCO3P13 ZNF593 CDKL3 BNIP3P37 TCP11L1 LIAS AC009245.3 FAM180B USP4 RPL35P5 CTD-3105H18.18 CH17-60O17.11 IGHVII-44-2D XTBD1 SLC25A38 CCM2 AC013474.4 CFHR1 LMX1B
AKR7L ODAD1 DZIP1 PDIA5 KBTBD3 FRG2C AC019050.1 GAPDHP71 KNG1 LDHC GALNT13 XRCC1 ENTR1 FAM13C IFT43 VENTXP4 ODCP ZNF681 ARL2 SUCLA2 ERAL1 SH2D6 EEF1A1P4 HNRNPA1P6 RP11-3K16.1
ITIH1 ESR2 RP11-453N18.1 C2CD2L FSD1 ETV2 UBE2L6 FAM9B AC010468.1 ACVR2A PNPLA3 PPP5C GRM7 LRRC37A6P LDB1 ASPA XKR5 SDHD VAMP5 PLRG1 FAM74A4 RP11-307A17.2 INSL6 NIPA2 RP11-244E17.1
RAB3A ERN2 APOBEC3A C4orf33 GSTA9P CRIPTO3 AGBL2 LYSMD1 RP11-472B18.1 TRPV3 CXXC4 KLK2 ZNF391 RNF223 RP11-64K7.1 MAPDA C8orf44 METTL6 CUL1 RP11-215A21.2 ZNF563 GSTA3 MAP1LC3B2 GIMAP7 EVA1A
KIF6 SLC12A3 RP11-339A7.1 NTN5 PLA2G2C MYL10 RP11-506B6.7 AHSA1 CAMTA2 IMP4 CMKLR2 KCNK10 RNF181 DCX NUGGC NUP54 COPS4 CPSF4 RP11-310N16.1 RPIA MCTS1 PSMD10 UBE2L5 TMEM223 DNAJC19
DSG3 HSP90AB7P RARS2 EFCAB5 LA16C-431H6.6 ANKRD45 CCDC62 CTD-2014B16.2 MAML1 ISG15 GTF2IP11 SMIM10L2B MKRN3 ZCCHC4 RECQL4 MRPL19 ENKD1 ARMCX1 TACO1 RPL12P4 TRPM3 GPATCH1 FKRP RP11-1012A1.4 CATSPER2P1
SKIDA1 GYG2P1 CDC42EP1 FNBP1P1 ZSWIM7 ACTG1P9 HLA-J DDTL PPP5D1P FFAR4 SF3B5 NCR1 LRRC37A16P SLC38A7 CFAP221 AK7 GEMIN2 SPOP FBL SIAH2 CATSPER2 RP11-80H18.3 BCL2L15 HP ZFP42
PLPP7 ATOX1 MANSC1 TMOD2 POLR2I NPM1P33 SIVA1 CASP6 SEC11C POMK VPS4A CCT5 RP11-551L14.4 KIF3C ANKRD13C SIGLEC1 ZNF418 TECPR1 METTL23 SLC10A3 GYPC SEC14L4 PSPN MRPS18C CTB-63M22.1
MOCS3 EPHA10 A2ML1 BNIP3P28 HARS1 GRAMD4P3 SLX4 PCYT1B ING3 NDUFA12 SLC2A14 KCTD19 CTB-167G5.6 NOSTRIN SNRPF ZNF552 ZNF271P LRRC10 SLC25A19 TARS3 BMP3 RPAP1 GTF2E1 FAHD1 AUNIP
